Neurotoxin Effects in Parkinson's Disease
Homo sapiens, Enrichr library Elsevier Pathway Collection

Set type: genes taking part in a curated pathway
Resource: http://www.transgene.ru/disease-pathways/

Genes (14):
- SNCA (synuclein alpha)
- TYR (tyrosinase)
- MAOB (monoamine oxidase B)
- SLC6A3 (solute carrier family 6 member 3)
- CYCS (cytochrome c, somatic)
- OGDH (oxoglutarate dehydrogenase)
- BAX (BCL2 associated X, apoptosis regulator)
- XDH (xanthine dehydrogenase)
- SOD2 (superoxide dismutase 2)
- BID (BH3 interacting domain death agonist)
- NQO1 (NAD(P)H quinone dehydrogenase 1)
- GPX1 (glutathione peroxidase 1)
- SLC18A2 (solute carrier family 18 member A2)
- TP53 (tumor protein p53)
